Organism: Escherichia coli K-12
Source: Gene Ontology annotations
Aspect: biological process
Evidence codes: IBA biological aspect of ancestor; IDA direct assay; IEA electronic annotation; IMP mutant phenotype; TAS traceable author statement

Genes annotated directly (10):
- aroA (3-phosphoshikimate 1-carboxyvinyltransferase): involved in, IEA
- aroB (3-dehydroquinate synthase): acts upstream of or within, TAS PMID:6386050 | involved in, IEA; IBA
- aroC (chorismate synthase): involved in, IEA; IBA
- aroE (shikimate dehydrogenase): acts upstream of or within, IMP PMID:5326114
- aroF (3-deoxy-7-phosphoheptulonate synthase, Tyr-sensitive): acts upstream of or within, IMP PMID:15575692 | involved in, IEA; IBA
- aroG (3-deoxy-7-phosphoheptulonate synthase, Phe-sensitive): involved in, IEA; IBA
- aroH (3-deoxy-7-phosphoheptulonate synthase, Trp-sensitive): acts upstream of or within, IDA PMID:5335890 | involved in, IEA; IBA
- aroL (shikimate kinase 2): acts upstream of or within, IMP PMID:15575692 | involved in, IEA
- trpA (tryptophan synthase subunit alpha): acts upstream of or within, IMP PMID:8463331
- trpB (tryptophan synthase subunit beta): acts upstream of or within, IMP PMID:8325869

Further genes annotated to more specific terms (20):
- pabC (aminodeoxychorismate lyase)
- trpD (anthranilate synthase subunit TrpD)
- aspC (aspartate aminotransferase)
- hisL (his operon leader peptide)
- hisF (imidazole glycerol phosphate synthase subunit HisF)
- tyrB (tyrosine aminotransferase)
- hisA (1-(5-phosphoribosyl)-5-)
- hisB (imidazoleglycerol-phosphate dehydratase/histidinol-phosphatase)
- hisH (imidazole glycerol phosphate synthase subunit HisH)
- trpE (anthranilate synthase subunit TrpE)
- pabA (aminodeoxychorismate synthase subunit 2)
- pabB (aminodeoxychorismate synthase subunit 1)
- tyrA (fused chorismate mutase/prephenate dehydrogenase)
- trpC (fused indole-3-glycerol phosphate synthase/phosphoribosylanthranilate isomerase)
- hisC (histidinol-phosphate aminotransferase)
- ybiB (nonspecific DNA-binding protein YbiB)
- pheA (fused chorismate mutase/prephenate dehydratase)
- hisD (histidinal/histidinol dehydrogenase)
- hisG (ATP phosphoribosyltransferase)
- hisI (putative bifunctional phosphoribosyl-AMP cyclohydrolase/phosphoribosyl-ATP pyrophosphatase)

GO term: aromatic amino acid biosynthetic process
The chemical reactions and pathways resulting in the formation of an amino acid whose structure includes an aromatic ring.
Identifier: GO:0009073
Synonyms: aromatic amino acid family anabolism; aromatic amino acid family biosynthesis; aromatic amino acid family formation; aromatic amino acid family synthesis
Parent terms: is a aromatic amino acid metabolic process; is a carboxylic acid biosynthetic process
Child terms with annotated genes: L-histidine biosynthetic process (9); L-tryptophan biosynthetic process (8); L-tyrosine biosynthetic process (3); 4-aminobenzoate biosynthetic process (3); L-phenylalanine biosynthetic process (4)
